CCDC109B
Homo sapiens, miEAA, NPInter mature

microRNAs (16):
hsa-miR-136-3p hsa-miR-142-3p hsa-miR-149-3p hsa-miR-193b-3p hsa-miR-3064-3p hsa-miR-3118 hsa-miR-324-3p hsa-miR-340-5p hsa-miR-362-5p hsa-miR-374a-3p hsa-miR-374b-3p hsa-miR-379-3p hsa-miR-500b-5p hsa-miR-5590-3p hsa-miR-6504-3p hsa-miR-665
